GO Molecular Function Annotations 2015
Organism: Homo sapiens
Source: Harmonizome

TH (tyrosine 3-monooxygenase activity; Catalysis of the reaction: L-tyrosine + tetrahydrobiopterin + O2 = 3,4-dihydroxy-L-phenylalanine + 4-alpha-hydroxytetrahydrobiopterin + H2O. (Gene Ontology, GO_0004511))
AGXT (serine-pyruvate transaminase activity; Catalysis of the reaction: L-serine + pyruvate = 3-hydroxypyruvate + L-alanine. (Gene Ontology, GO_0004760))
DCK, DGUOK, TK1, TK2 (deoxynucleoside kinase activity; Catalysis of the reaction: ATP + 2'-deoxynucleoside = ADP + 2'-deoxynucleoside 5'-phosphate. (Gene Ontology, GO_0019136))
ABAT (succinate-semialdehyde dehydrogenase binding; Interacting selectively and non-covalently with succinate-semialdehyde dehydrogenase. (Gene Ontology, GO_0032145))
DLD (dihydrolipoyl dehydrogenase activity; Catalysis of the reaction: protein N6-(dihydrolipoyl)lysine + NAD+ = protein N6-(lipoyl)lysine + NADH + H+. (Gene Ontology, GO_0004148))
SLC19A2, SLC19A3, SLC26A6, TSPAN1 (uptake transmembrane transporter activity; Catalysis of the transfer of a specific substance or related group of substances from the outside of a cell to the inside across a membrane. (Gene Ontology, GO_0015563))
PDXK (pyridoxal kinase activity; Catalysis of the reaction: ATP + pyridoxal = ADP + pyridoxal 5'-phosphate. (Gene Ontology, GO_0008478))
NMRK1, NMRK2 (ribosylnicotinamide kinase activity; Catalysis of the reaction: N-ribosylnicotinamide + ATP = ADP + 2 H(+) + nicotinamide mononucleotide. (Gene Ontology, GO_0050262))
MOCOS (mo-molybdopterin cofactor sulfurase activity; Catalysis of the sulfurylation of the desulfo form of molybdenum cofactor (MoCo), a cofactor required for the activity of some enzymes, such as aldehyde oxidase. (Gene Ontology, GO_0008265))
YARS1, YARS2 (tyrosine-trna ligase activity; Catalysis of the reaction: L-tyrosine + ATP + tRNA(Tyr) = L-tyrosyl-tRNA(Tyr) + AMP + diphosphate + 2 H(+). (Gene Ontology, GO_0004831))
NCF4, NOXA1, NOXO1, PDGFB (superoxide-generating nadph oxidase activator activity; Increases the activity of the enzyme superoxide-generating NADPH oxidase. (Gene Ontology, GO_0016176))
GSTP1 (s-nitrosoglutathione binding; Interacting selectively and non-covalently with S-nitrosoglutathione, a nitrosothiol considered to be a natural nitric oxide (NO) donor involved in S-nitrosylation, and in the storage and transport of nitric oxide in biological systems. (Gene Ontology, GO_0035730))
FAAH (fatty acid amide hydrolase activity; Catalysis of the hydrolysis of a fatty acid amide to yield a fatty acid. (Gene Ontology, GO_0017064))
CALCR (calcitonin family binding; Interacting selectively and non-covalently with any member of the calcitonin family (e.g. adrenomedullin, adrenomedullin 2 (intermedin), amylin, calcitonin and calcitonin gene-related peptides (CGRPs)). (Gene Ontology, GO_0097644))
CRAT (carnitine o-acetyltransferase activity; Catalysis of the reaction: acetyl-CoA + carnitine = (R)-O-acetylcarnitine + CoA. (Gene Ontology, GO_0004092))
ARRB2 (follicle-stimulating hormone receptor binding; Interacting selectively and non-covalently with a follicle-stimulating hormone receptor. (Gene Ontology, GO_0031762))
SLC22A2, SLC44A1, SLC44A2, SLC5A7 (choline transmembrane transporter activity; Catalysis of the transfer of choline from one side of the membrane to the other. Choline (2-hydroxyethyltrimethylammonium) is an amino alcohol that occurs widely in living organisms as a constituent of certain types of phospholipids and in the neurotransmitter acetylcholine. (Gene Ontology, GO_0015220))
RNGTT (mrna guanylyltransferase activity; Catalysis of the reaction: GTP + (5')pp-Pur-mRNA = diphosphate + G(5')ppp-Pur-mRNA; G(5')ppp-Pur-mRNA is mRNA containing a guanosine residue linked 5' through three phosphates to the 5' position of the terminal residue. (Gene Ontology, GO_0004484))
PKLR, PKM (pyruvate kinase activity; Catalysis of the reaction: ATP + pyruvate = ADP + phosphoenolpyruvate. (Gene Ontology, GO_0004743))
SLC38A7 (methionine transmembrane transporter activity; Catalysis of the transfer of methionine from one side of a membrane to the other. (Gene Ontology, GO_0043865))
PLPP3, SGPP1, SGPP2 (sphingosine-1-phosphate phosphatase activity; Catalysis of the reaction: sphingosine 1-phosphate + H2O = sphingosine + phosphate. (Gene Ontology, GO_0042392))
ALPI, ALPL, ALPP, ALPG, CILP, CILP2 (alkaline phosphatase activity; Catalysis of the reaction: an orthophosphoric monoester + H2O = an alcohol + phosphate, with an alkaline pH optimum. (Gene Ontology, GO_0004035))
KCNK3 (open rectifier potassium channel activity; Catalysis of the transmembrane transfer of a potassium ion by an open rectifier voltage-gated channel. An open rectifier current-voltage relationship is one in which the direction of rectification depends on the external potassium ion concentration. (Gene Ontology, GO_0005252))
D2HGDH ((r)-2-hydroxyglutarate dehydrogenase activity; Catalysis of the reaction: (R)-2-hydroxyglutarate + acceptor = 2-oxoglutarate + reduced acceptor. (Gene Ontology, GO_0051990))
SORD (l-iditol 2-dehydrogenase activity; Catalysis of the reaction: L-iditol + NAD+ = L-sorbose + NADH + H+. (Gene Ontology, GO_0003939))
PC (pyruvate carboxylase activity; Catalysis of the reaction: ATP + bicarbonate + pyruvate = ADP + 2 H(+) + oxaloacetate + phosphate. (Gene Ontology, GO_0004736))
SLC18A3, SLC22A1 (acetylcholine transmembrane transporter activity; Catalysis of the transfer of acetylcholine from one side of the membrane to the other. Acetylcholine is an acetic acid ester of the organic base choline and functions as a neurotransmitter, released at the synapses of parasympathetic nerves and at neuromuscular junctions. (Gene Ontology, GO_0005277))
PDSS1, PDSS2 (trans-octaprenyltranstransferase activity; Catalysis of the reaction: all-trans-octaprenyl diphosphate + isopentenyl diphosphate = all-trans-nonaprenyl diphosphate + diphosphate. (Gene Ontology, GO_0050347))
ACOT7, DBI, SCP2 (long-chain fatty acyl-coa binding; Interacting selectively and non-covalently with a long-chain fatty acyl-CoA. A long-chain fatty acyl-CoA is any derivative of coenzyme A in which the sulfhydryl group is in a thioester linkage with a long-chain fatty-acyl group. Long-chain fatty-acyl-CoAs have chain lengths of C13 or more. (Gene Ontology, GO_0036042))
ADORA1, ADRA2A, CETN1, CETN2 (heterotrimeric g-protein binding; Interacting selectively and non-covalently with a heterotrimeric G-protein. (Gene Ontology, GO_0032795))
